Organism: Candida albicans SC5314
Source: Gene Ontology annotations
Aspect: molecular function
Evidence codes: IBA biological aspect of ancestor; IDA direct assay; IEA electronic annotation; IGI genetic interaction

Genes annotated directly (10):
- YKU80 (ATP-dependent DNA helicase): contributes to, IBA
- CAS1 (ATP-dependent DNA helicase): contributes to, IBA
- CPH2 (Cph2p): enables, IDA PMID:11533231
- WSS1: enables, IDA PMID:37080389
- DLH1 (recombinase): enables, IGI with SGD:S000000981 PMID:8725225; IBA
- MIG1 (transcription factor): enables, IDA PMID:10629176
- SMC3 (cohesin subunit): contributes to, IEA | enables, IBA
- RFA2 (Rfa2p): enables, IDA PMID:23140133
- NRG1 (Nrg1p): enables, IDA PMID:11532938
- RFG1 (HMG domain-containing transcriptional repressor): enables, IDA PMID:11290707

Genes annotated directly: contributes to, IEA (4):
BRN1, SMC4, YCG1, YCS4

Genes annotated directly: enables, IEA (5):
- YBL053 (Ybl053p)
- CAALFM_C407220CA (cohesin-loading factor complex subunit)
- CAALFM_CR03590CA (DNA 5'-adenosine monophosphate hydrolase)
- CAALFM_CR03440WA (uncharacterized protein)
- RAD52 (recombinase)

Genes annotated directly: enables, IBA (12):
RAD57, CAALFM_C111910WA, CAALFM_C504610WA, CAALFM_C402820WA, CAALFM_CR04120CA, RAD51, CAALFM_CR01790CA, CAALFM_C503030WA, CAALFM_C406150CA, CAALFM_CR05560WA, HHO1, MSH3

Further genes annotated to more specific terms (135):
ACE2 ADR1 AHR1 ASH2 BAS1 BCR1 BRF1 BRG1 CAALFM_C107260CA CAALFM_C109110WA CAALFM_C110920WA CAALFM_C111690WA CAALFM_C202530WA CAALFM_C202630WA CAALFM_C205640WA CAALFM_C207370WA CAALFM_C302760CA CAALFM_C306150WA CAALFM_C401910WA CAALFM_C406090CA CAALFM_C504410CA CAALFM_C603550CA CAALFM_C701400CA CAALFM_C702160WA CAALFM_CR02430CA
CAALFM_CR02510WA CAALFM_CR03340CA CAALFM_CR03510WA CAALFM_CR04310CA CAALFM_CR04600WA CAP1 CDC45 CDC6 CRZ1 CSE4 CSR1 CTA8 CTF1 CUP2 CUP9 CWT1 FCR3 FHL1 FKH2 GAT1 GCN4 GLN3 GRF10 GZF3 HAP3
HAP31 HAP43 HAP5 HCM1 HFL2 HMS1 HOT1 IFH1 LEU3 LYS14 LYS142 LYS143 LYS144 MAC1 MCM1 MED8 MET28 MET32 MET4 MIF2 MIG2 MLH1 MNL1 MRR2 MSH2
MSH6 MSN4 OFI1 ORC1 ORC2 ORC3 ORC4 ORC5 PHO4 PMS1 POL1 POL5 PZF1 RAD50 RAP1 RCA1 RFX1 RLM1 RPO41 RRN11 RTG1 RTG3 SEF1 SEF2 SEN1
SFL1 SFL2 SFU1 SKN7 SKO1 SMC1 SSN6 STP2 SWI1 SWI4 SWI6 TAC1 TBF1 TBP1 TCC1 TEC1 TRY5 TSM1 TYE7 UGA3 WAR1 WOR4 YOX1 ZCF11 ZCF14
ZCF19 ZCF21 ZCF23 ZCF31 ZCF32 ZCF39 ZCF8 ZCF9 ZMS1 ZNC1

GO term: double-stranded DNA binding
Binding to double-stranded DNA.
Identifier: GO:0003690
Synonyms: dsDNA binding
Parent terms: is a DNA binding
Child terms with annotated genes: double-stranded telomeric DNA binding (2); mismatched DNA binding (8); ATP-dependent topological DNA co-entrapment activity (2); sequence-specific double-stranded DNA binding (132)
